# common bile duct disease

Organism: Homo sapiens
Source: Harmonizome dataset DISEASES Text-mining Gene-Disease Association Evidence Scores
Set type: disease
Association: gene-disease associations from automated text-mining of biomedical literature
Measurement: association by text-mining

Genes (70):
- CCK (cholecystokinin)
- ALPG (alkaline phosphatase, germ cell)
- ALPP (alkaline phosphatase, placental)
- ALPL (alkaline phosphatase, biomineralization associated)
- RNASE2CP (ribonuclease A family member 2C, pseudogene)
- SOBP (sine oculis binding protein homolog)
- ELOVL6 (ELOVL fatty acid elongase 6)
- UTP3 (UTP3 small subunit processome component)
- GGT1 (gamma-glutamyltransferase 1)
- PNLIPRP1 (pancreatic lipase related protein 1)
- STK10 (serine/threonine kinase 10)
- GOT1 (glutamic-oxaloacetic transaminase 1)
- GGT2P (gamma-glutamyltransferase 2, pseudogene)
- GOT2 (glutamic-oxaloacetic transaminase 2)
- GRAP (GRB2 related adaptor protein)
- CTRB1 (chymotrypsinogen B1)
- TPGS2 (tubulin polyglutamylase complex subunit 2)
- TTC39A (tetratricopeptide repeat domain 39A)
- REG1B (regenerating family member 1 beta)
- CTSC (cathepsin C)
- TIMM13 (translocase of inner mitochondrial membrane 13)
- CELA3B (chymotrypsin like elastase 3B)
- SEC23B (SEC23 homolog B, COPII component)
- PAAF1 (proteasomal ATPase associated factor 1)
- ADGRL4 (adhesion G protein-coupled receptor L4)
- UGT1A6 (UDP glucuronosyltransferase family 1 member A6)
- GUSB (glucuronidase beta)
- KYAT1 (kynurenine aminotransferase 1)
- HSF4 (heat shock transcription factor 4)
- ATP5PF (ATP synthase peripheral stalk subunit F6)
- RPL5 (ribosomal protein L5)
- CUTA (cutA divalent cation tolerance homolog)
- CELA1 (chymotrypsin like elastase 1)
- UGT1A1 (UDP glucuronosyltransferase family 1 member A1)
- HOPX (HOP homeobox)
- SST (somatostatin)
- DCLK1 (doublecortin like kinase 1)
- ABCB4 (ATP binding cassette subfamily B member 4)
- DUT (deoxyuridine triphosphatase)
- PGRMC1 (progesterone receptor membrane component 1)
- CHD1L (chromodomain helicase DNA binding protein 1 like)
- MLC1 (modulator of VRAC current 1)
- GPT (glutamic--pyruvic transaminase)
- REG1A (regenerating family member 1 alpha)
- TNFRSF25 (TNF receptor superfamily member 25)
- PPARGC1B (PPARG coactivator 1 beta)
- LRBA (LPS responsive beige-like anchor protein)
- TARP (TCR gamma alternate reading frame protein)
- DHX9 (DExH-box helicase 9)
- MATK (megakaryocyte-associated tyrosine kinase)
- CRP (C-reactive protein)
- MIXL1 (Mix paired-like homeobox)
- CHRM3 (cholinergic receptor muscarinic 3)
- GCG (glucagon)
- NT5C (5', 3'-nucleotidase, cytosolic)
- OR4F29 (olfactory receptor family 4 subfamily F member 29)
- EFS (embryonal Fyn-associated substrate)
- FKBP4 (FKBP prolyl isomerase 4)
- SORD (sorbitol dehydrogenase)
- ITGA2 (integrin subunit alpha 2)
- TES (testin LIM domain protein)
- MLN (motilin)
- GH1 (growth hormone 1)
- F10 (coagulation factor X)
- LCT (lactase)
- IRF6 (interferon regulatory factor 6)
- MPIG6B (megakaryocyte and platelet inhibitory receptor G6b)
- IDH2 (isocitrate dehydrogenase (NADP(+)) 2)
- ALOX5 (arachidonate 5-lipoxygenase)
- IDH1 (isocitrate dehydrogenase (NADP(+)) 1)
